# general transcription initiation factor activity

Organism: Candida parapsilosis CDC317
Source: Gene Ontology annotations
Aspect: molecular function
Evidence codes: IEA electronic annotation

A molecular function required for core promoter activity that mediates the assembly of the RNA polymerase holoenzyme at promoter DNA to form the pre-initiation complex (PIC). General transcription factors (GTFs) bind to and open promoter DNA, initiate RNA synthesis and stimulate the escape of the polymerase from the promoter. Not all subunits of the general transcription factor are necessarily present at all promoters to initiate transcription. GTFs act at each promoter, although the exact subunit composition at individual promoters may vary.

Genes annotated directly (1):
- NCB2 (negative cofactor 2 transcription regulator complex subunit): enables, IEA

Further genes annotated to more specific terms (17):
BRF1 CPAR2_204530 CPAR2_207040 CPAR2_214110 CPAR2_302190 CPAR2_400480 CPAR2_403970 CPAR2_801060 CPAR2_802960 CPAR2_803330 PZF1 RRN11 SUA71 TBP1 TFA1 TFC4 TFG1

Identifier: GO:0140223
Synonyms: basal transcription factor activity; general transcription factor activity; GTF activity
Parent terms: is a molecular_function
Child terms with annotated genes: RNA polymerase III general transcription initiation factor activity (6); RNA polymerase I general transcription initiation factor activity (1); RNA polymerase II general transcription initiation factor activity (10)
